GO term: nuclear SCF ubiquitin ligase complex
Species: Nakaseomyces glabratus CBS 138
Database: Gene Ontology annotations
Description: A ubiquitin ligase complex, located in the nucleus, in which a cullin from the Cul1 subfamily and a RING domain protein form the catalytic core; substrate specificity is conferred by a Skp1 adaptor and an F-box protein. SCF complexes are involved in targeting proteins for degradation by the proteasome. The best characterized complexes are those from yeast and mammals (with core subunits named Cdc53/Cul1, Rbx1/Hrt1/Roc1).
Identifier: GO:0043224
Synonyms: nuclear cullin complex; nuclear SCF complex; nuclear Skp1/Cul1/F-box protein complex
Parent terms: is a nuclear ubiquitin ligase complex; is a SCF ubiquitin ligase complex
Aspect: cellular component
Evidence codes: IEA electronic annotation

Genes annotated directly: part of, IEA (4):
RBX1, CAGL0E04752g, CDC53, CBF3D
